GO term: homogalacturonan metabolic process
Species: Arabidopsis thaliana
Database: Gene Ontology annotations
Description: The chemical reactions and pathways involving homogalacturonan, a pectin characterized by a backbone of alpha-(1->4)-linked D-galacturonic acid residues that can be methyl-esterified at C-6 and carry acetyl groups on O-2 and O-3.
Identifier: GO:0010394
Synonyms: homogalacturonan metabolism
Parent terms: is a galacturonan metabolic process
Child terms with annotated genes: homogalacturonan biosynthetic process (4)
Aspect: biological process
Evidence codes: IMP mutant phenotype

Genes annotated directly (1):
- CGR3 (uncharacterized protein): acts upstream of or within, IMP PMID:21422118

Further genes annotated to more specific terms (4):
- GAUT1 (galacturonosyltransferase 1)
- GAUT2 (galacturonosyltransferase-like protein)
- QUA1 (Nucleotide-diphospho-sugar transferases superfamily protein)
- TSD2 (S-adenosyl-L-methionine-dependent methyltransferases superfamily protein)
